Organism: Homo sapiens
Source: Gene Ontology annotations
Aspect: cellular component
Evidence codes: IBA biological aspect of ancestor; IDA direct assay; IEA electronic annotation; NAS non-traceable author statement

Genes annotated directly (16):
- ATP6AP1 (ATPase H+ transporting accessory protein 1): part of, NAS PMID:33065002; IBA
- ATP6AP2 (ATPase H+ transporting accessory protein 2): part of, NAS PMID:33065002
- ATP6V0A1 (ATPase H+ transporting V0 subunit a1): part of, NAS PMID:33065002
- ATP6V0A2 (ATPase H+ transporting V0 subunit a2): part of, NAS PMID:33065002; IEA
- ATP6V0A4 (ATPase H+ transporting V0 subunit a4): part of, NAS PMID:33065002
- ATP6V0B (ATPase H+ transporting V0 subunit b): part of, NAS PMID:33065002; IEA
- ATP6V0C (ATPase H+ transporting V0 subunit c): part of, NAS PMID:33065002; IEA
- ATP6V0D1 (ATPase H+ transporting V0 subunit d1): part of, IEA
- ATP6V1A (ATPase H+ transporting V1 subunit A): part of, NAS PMID:33065002; IEA
- ATP6V1C1 (ATPase H+ transporting V1 subunit C1): part of, IEA
- ATP6V1D (ATPase H+ transporting V1 subunit D): part of, IDA PMID:18752060; NAS PMID:33065002; IBA; IEA
- ATP6V1F (ATPase H+ transporting V1 subunit F): part of, NAS PMID:33065002; IEA
- ATP6V1G1 (ATPase H+ transporting V1 subunit G1): part of, IEA
- ATP6V1H (ATPase H+ transporting V1 subunit H): part of, NAS PMID:33065002
- RNASEK (ribonuclease K): part of, NAS PMID:33065002
- TCIRG1 (T cell immune regulator 1, ATPase H+ transporting V0 subunit a3): part of, NAS PMID:33065002

Further genes annotated to more specific terms (13):
- ATP6V1E2 (ATPase H+ transporting V1 subunit E2)
- ATP6V0D2 (ATPase H+ transporting V0 subunit d2)
- ATP6V1C2 (ATPase H+ transporting V1 subunit C2)
- ATP6V0E2 (ATPase H+ transporting V0 subunit e2)
- VMA12 (vacuolar ATPase assembly factor VMA12)
- VMA22 (vacuolar ATPase assembly factor VMA22)
- ATP6V1G2 (ATPase H+ transporting V1 subunit G2)
- ATP6V1B1 (ATPase H+ transporting V1 subunit B1)
- SPAAR (small regulatory polypeptide of amino acid response)
- ATP6V0E1 (ATPase H+ transporting V0 subunit e1)
- ATP6V1B2 (ATPase H+ transporting V1 subunit B2)
- ATP6V1E1 (ATPase H+ transporting V1 subunit E1)
- ATP6V1G3 (ATPase H+ transporting V1 subunit G3)

GO term: proton-transporting V-type ATPase complex
A proton-transporting two-sector ATPase complex that couples ATP hydrolysis to the transport of protons across a concentration gradient. The resulting transmembrane electrochemical potential of H+ is used to drive a variety of (i) secondary active transport systems via H+-dependent symporters and antiporters and (ii) channel-mediated transport systems. The complex comprises a membrane sector (V0) that carries out proton transport and a cytoplasmic compartment sector (V1) that catalyzes ATP hydrolysis. V-type ATPases are found in the membranes of organelles such as vacuoles, endosomes, and lysosomes, and in the plasma membrane.
Identifier: GO:0033176
Synonyms: hydrogen-translocating V-type ATPase complex
Parent terms: is a proton-transporting two-sector ATPase complex; is a cation-transporting ATPase complex; is a ATPase complex
Child terms with annotated genes: vacuolar proton-transporting V-type ATPase complex (29); proton-transporting V-type ATPase, V0 domain (12); proton-transporting V-type ATPase, V1 domain (13); plasma membrane proton-transporting V-type ATPase complex (2)
